Organism: Xenopus tropicalis
Source: Alliance of Genome Resources disease annotations
Evidence codes: IEA electronic annotation

Associated genes (1):
- mfn2 (mitofusin 2): implicated via orthology, IEA based on MFN2 (Hsa)

Disease: multiple symmetric lipomatosis
A condition characterized by the growth of unencapsulated masses of ADIPOSE TISSUE symmetrically deposited around the neck, shoulders, or other sites around the body.
Identifier: DOID:14116
Synonyms: benign symmetrical lipomatosis; cephalothoracic lipodystrophies; cephalothoracic lipodystrophy; cervical symmetrical lipomatosis; familial benign cervical lipomatosis; Launois-Bensaude's lipomatosis
Parent terms: is a lipomatosis
